Organism: Macaca mulatta
Source: Gene Ontology annotations
Aspect: biological process
Evidence codes: IBA biological aspect of ancestor; IEA electronic annotation

Genes annotated directly (2):
- A0A1D5R4G6: involved in, IBA
- BCCIP (BRCA2 and CDKN1A interacting protein): involved in, IBA

Genes annotated directly: involved in, IEA (11):
- CLASP1 (cytoplasmic linker associated protein 1)
- CCDC187 (coiled-coil domain containing 187)
- CEP43 (centrosomal protein 43)
- CLASP2 (cytoplasmic linker associated protein 2)
- CEP350 (centrosomal protein 350)
- CAMSAP3 (calmodulin regulated spectrin associated protein family member 3)
- PEX14 (peroxisomal biogenesis factor 14)
- PCM1 (pericentriolar material 1)
- DAG1 (dystroglycan 1)
- CEP20 (centrosomal protein 20)
- GCC2 (GRIP and coiled-coil domain containing 2)

Further genes annotated to more specific terms (12):
NIN, CCDC68, CEP170B, CEP19, MAP1S, NINL, BICD1, BICD2, DCTN1, CEP170, CCDC120, BBS4

GO term: microtubule anchoring
Any process in which a microtubule is maintained in a specific location in a cell.
Identifier: GO:0034453
Parent terms: is a microtubule cytoskeleton organization
Child terms with annotated genes: microtubule anchoring at microtubule organizing center (13)
